NAA40 (Homo sapiens): relations recorded in curated interaction databases (part 2 of 2)

NAA40 interacts with NKRF (BioGRID) [PMID 33916271]; NME1 (BioGRID) [PMID 33916271]; NME2 (BioGRID) [PMID 33916271]; NMT1 (BioGRID) [PMID 33916271]; NOC3L (BioGRID) [PMID 33916271]; NOL8 (BioGRID) [PMID 33916271]; NOLC1 (BioGRID) [PMID 33916271]; NONO (BioGRID) [PMID 33916271]; NOP2 (BioGRID) [PMID 33916271]; NOP56 (BioGRID) [PMID 33916271]; NOPCHAP1 (BioGRID) [PMID 33916271]; NPLOC4 (BioGRID) [PMID 33916271]; NPM1 (BioGRID) [PMID 33916271]; NR2C1 (BioGRID) [PMID 33916271]; NR2C2 (BioGRID) [PMID 30463901]; NR3C1 (BioGRID) [PMID 33916271]; NRBF2 (BioGRID) [PMID 33916271]; NSRP1 (BioGRID) [PMID 33916271]; NSUN2 (BioGRID) [PMID 33916271]; NUCKS1 (BioGRID) [PMID 33916271]; NUDC (BioGRID) [PMID 33916271]; NUDCD3 (BioGRID) [PMID 33916271]; NUDT5 (BioGRID) [PMID 33916271]; NUFIP2 (BioGRID) [PMID 33916271]; NUMA1 (BioGRID) [PMID 33916271].
NAA40 interacts with NUMB (BioGRID) [PMID 33916271]; NUMBL (BioGRID) [PMID 33916271]; NUP107 (BioGRID) [PMID 33916271]; NUP133 (BioGRID) [PMID 33916271]; NUP153 (BioGRID) [PMID 33916271]; NUP214 (BioGRID) [PMID 33916271]; NUP50 (BioGRID) [PMID 33916271]; NUP62 (BioGRID) [PMID 33916271]; NUP88 (BioGRID) [PMID 33916271]; NUP98 (BioGRID) [PMID 33916271]; OAT (BioGRID) [PMID 33916271]; OCRL (BioGRID) [PMID 33916271]; OGA (BioGRID) [PMID 33916271]; OPTN (BioGRID) [PMID 33545068]; ORC2 (BioGRID) [PMID 33916271]; OSBPL11 (BioGRID) [PMID 33916271]; PA2G4 (BioGRID) [PMID 33916271]; PABPC1 (BioGRID) [PMID 33916271]; PAF1 (BioGRID) [PMID 33916271]; PAK2 (BioGRID) [PMID 33916271]; PAK4 (BioGRID) [PMID 33916271]; PALD1 (BioGRID) [PMID 33916271]; PALLD (BioGRID) [PMID 33916271]; PALM2AKAP2 (BioGRID) [PMID 33916271]; PAPOLA (BioGRID) [PMID 33916271].
NAA40 interacts with PARG (BioGRID) [PMID 33916271]; PARK7 (BioGRID) [PMID 33916271]; PARP1 (BioGRID) [PMID 33916271]; PARP12 (BioGRID) [PMID 33916271]; PARP2 (IntAct/BioGRID) [PMID 28514442, 33961781]; PC (BioGRID) [PMID 33916271]; PCBP1 (BioGRID) [PMID 33916271]; PCBP2 (BioGRID) [PMID 33916271]; PCCA (BioGRID) [PMID 33916271]; PCM1 (BioGRID) [PMID 33916271]; PCMT1 (BioGRID) [PMID 33916271]; PCNA (BioGRID) [PMID 33916271]; PCNP (BioGRID) [PMID 33916271]; PCNT (BioGRID) [PMID 33916271]; PDAP1 (BioGRID) [PMID 33916271]; PDCD2L (BioGRID) [PMID 33916271]; PDCD4 (BioGRID) [PMID 33916271]; PDCD5 (BioGRID) [PMID 33916271]; PDIA3 (BioGRID) [PMID 33916271]; PDIA6 (BioGRID) [PMID 33916271]; PDLIM1 (BioGRID) [PMID 33916271]; PDLIM3 (BioGRID) [PMID 33916271]; PDLIM5 (BioGRID) [PMID 33916271]; PEBP1 (BioGRID) [PMID 33916271]; PEPD (BioGRID) [PMID 33916271].
NAA40 interacts with PES1 (BioGRID) [PMID 33916271]; PEX14 (BioGRID) [PMID 33916271]; PFAS (BioGRID) [PMID 33916271]; PFKL (BioGRID) [PMID 33916271]; PFKM (BioGRID) [PMID 33916271]; PFKP (BioGRID) [PMID 33916271]; PFN1 (BioGRID) [PMID 33916271]; PGK1 (BioGRID) [PMID 33916271]; PGRMC2 (BioGRID) [PMID 33916271]; PHAX (BioGRID) [PMID 33916271]; PHC3 (BioGRID) [PMID 33916271]; PHF21A (BioGRID) [PMID 33916271]; PHF6 (BioGRID) [PMID 33916271]; PHGDH (BioGRID) [PMID 33916271]; PICALM (BioGRID) [PMID 33916271]; PIH1D1 (BioGRID) [PMID 33916271]; PKM (BioGRID) [PMID 33916271]; PKN2 (BioGRID) [PMID 33916271]; PKN3 (BioGRID) [PMID 33916271]; PLCG1 (BioGRID) [PMID 33916271]; PLIN3 (BioGRID) [PMID 33916271]; PLRG1 (BioGRID) [PMID 33916271]; PLSCR3 (BioGRID) [PMID 33916271]; PML (BioGRID) [PMID 33916271]; PMS1 (BioGRID) [PMID 33916271].
NAA40 interacts with PNN (BioGRID) [PMID 33916271]; POLDIP3 (BioGRID) [PMID 33916271]; POLR2A (BioGRID) [PMID 33916271]; POM121C (BioGRID) [PMID 33916271]; PPA1 (BioGRID) [PMID 33916271]; PPIA (BioGRID) [PMID 33916271]; PPME1 (BioGRID) [PMID 33916271]; PPP1R10 (BioGRID) [PMID 33916271]; PPP1R12A (BioGRID) [PMID 33916271]; PPP1R2B (BioGRID) [PMID 33916271]; PPP1R9B (BioGRID) [PMID 33916271]; PPP2CA (BioGRID) [PMID 33916271]; PPP4R3A (BioGRID) [PMID 33916271]; PPP6R1 (BioGRID) [PMID 33916271]; PPP6R2 (BioGRID) [PMID 33916271]; PPP6R3 (BioGRID) [PMID 33916271]; PRCC (BioGRID) [PMID 33916271]; PRDX1 (BioGRID) [PMID 33916271]; PRDX2 (BioGRID) [PMID 33916271]; PRDX6 (BioGRID) [PMID 33916271]; PRKDC (BioGRID) [PMID 33916271]; PRMT1 (BioGRID) [PMID 33916271]; PRMT7 (BioGRID) [PMID 33916271]; PRP4K (BioGRID) [PMID 33916271]; PRPF19 (BioGRID) [PMID 33916271].
NAA40 interacts with PRPF3 (BioGRID) [PMID 33916271]; PRPF38B (BioGRID) [PMID 33916271]; PRPF40A (BioGRID) [PMID 33916271]; PRPF8 (BioGRID) [PMID 33916271]; PRR14L (BioGRID) [PMID 33916271]; PRRC2A (BioGRID) [PMID 33916271]; PRRC2B (BioGRID) [PMID 33916271]; PRRC2C (BioGRID) [PMID 33916271]; PRUNE1 (BioGRID) [PMID 33916271]; PSAT1 (BioGRID) [PMID 33916271]; PSIP1 (BioGRID) [PMID 33916271]; PSMA4 (BioGRID) [PMID 33916271]; PSMA6 (BioGRID) [PMID 33916271]; PSMB3 (BioGRID) [PMID 33916271]; PSMC2 (BioGRID) [PMID 33916271]; PSMC5 (BioGRID) [PMID 33916271]; PSMD4 (BioGRID) [PMID 33916271]; PSMD7 (BioGRID) [PMID 33916271]; PSME2 (BioGRID) [PMID 33916271]; PSME3 (BioGRID) [PMID 33916271]; PSME3IP1 (BioGRID) [PMID 33916271]; PSPC1 (BioGRID) [PMID 35271311]; PTGES3 (BioGRID) [PMID 33916271]; PTMA (BioGRID) [PMID 33916271]; PTPN11 (BioGRID) [PMID 33916271].
NAA40 interacts with PTPN12 (BioGRID) [PMID 33916271]; PTPN13 (BioGRID) [PMID 33916271]; PTPN23 (BioGRID) [PMID 33916271]; PUF60 (BioGRID) [PMID 33916271]; PUM2 (BioGRID) [PMID 33916271]; PUS7 (BioGRID) [PMID 33916271]; PYM1 (BioGRID) [PMID 33916271]; R3HCC1L (BioGRID) [PMID 33916271]; RAB18 (BioGRID) [PMID 33916271]; RABEP1 (BioGRID) [PMID 33916271]; RACK1 (BioGRID) [PMID 33916271]; RAD21 (BioGRID) [PMID 33916271]; RAD50 (BioGRID) [PMID 33916271]; RAF1 (BioGRID) [PMID 36244648]; RAI14 (BioGRID) [PMID 33916271]; RAN (BioGRID) [PMID 33916271]; RANBP1 (BioGRID) [PMID 33916271]; RANBP2 (BioGRID) [PMID 33916271]; RANBP3 (BioGRID) [PMID 33916271]; RANGAP1 (BioGRID) [PMID 33916271]; RAPGEF6 (BioGRID) [PMID 33916271]; RAPH1 (BioGRID) [PMID 33916271]; RARA (BioGRID) [PMID 33916271]; RASSF5 (BioGRID) [PMID 33916271]; RBBP6 (BioGRID) [PMID 33916271].
NAA40 interacts with RBBP7 (BioGRID) [PMID 33916271]; RBM10 (BioGRID) [PMID 33916271]; RBM11 (BioGRID) [PMID 33916271]; RBM12 (BioGRID) [PMID 33916271]; RBM17 (BioGRID) [PMID 33916271]; RBM26 (BioGRID) [PMID 33916271]; RBM27 (BioGRID) [PMID 33916271]; RBM39 (BioGRID) [PMID 33916271]; RCC2 (BioGRID) [PMID 33916271]; RDX (BioGRID) [PMID 33916271]; REPS1 (BioGRID) [PMID 33916271]; RET (BioGRID) [PMID 33916271]; RFC1 (BioGRID) [PMID 33916271]; RFC4 (BioGRID) [PMID 33916271]; RHEB (BioGRID) [PMID 33916271]; RIF1 (BioGRID) [PMID 33916271]; RIOK1 (BioGRID) [PMID 33916271]; RNF113A (BioGRID) [PMID 33916271]; RNPS1 (BioGRID) [PMID 33916271]; RPA1 (BioGRID) [PMID 33916271]; RPAP3 (BioGRID) [PMID 33916271]; RPL10 (BioGRID) [PMID 33916271]; RPL10A (BioGRID) [PMID 33916271]; RPL11 (BioGRID) [PMID 33916271]; RPL12 (BioGRID) [PMID 33916271].
NAA40 interacts with RPL13 (BioGRID) [PMID 33916271]; RPL13A (BioGRID) [PMID 33916271]; RPL14 (BioGRID) [PMID 33916271]; RPL15 (BioGRID) [PMID 33916271]; RPL17 (BioGRID) [PMID 33916271]; RPL18 (BioGRID) [PMID 33916271]; RPL18A (BioGRID) [PMID 33916271]; RPL19 (BioGRID) [PMID 33916271]; RPL21 (BioGRID) [PMID 33916271]; RPL23 (BioGRID) [PMID 33916271]; RPL24 (BioGRID) [PMID 33916271]; RPL26 (BioGRID) [PMID 33916271]; RPL27A (BioGRID) [PMID 33916271]; RPL28 (BioGRID) [PMID 33916271]; RPL29 (BioGRID) [PMID 33916271]; RPL3 (BioGRID) [PMID 33916271]; RPL30 (BioGRID) [PMID 33916271]; RPL32 (BioGRID) [PMID 33916271]; RPL34 (BioGRID) [PMID 33916271]; RPL35 (BioGRID) [PMID 33916271]; RPL36A (BioGRID) [PMID 33916271]; RPL4 (BioGRID) [PMID 33916271]; RPL5 (BioGRID) [PMID 33916271]; RPL6 (BioGRID) [PMID 33916271]; RPL7 (BioGRID) [PMID 33916271].
NAA40 interacts with RPL7A (BioGRID) [PMID 33916271]; RPL8 (BioGRID) [PMID 33916271]; RPL9 (BioGRID) [PMID 33916271]; RPL9P7 (BioGRID) [PMID 33916271]; RPL9P8 (BioGRID) [PMID 33916271]; RPLP0 (BioGRID) [PMID 33916271]; RPLP1 (BioGRID) [PMID 33916271]; RPRD2 (BioGRID) [PMID 33916271]; RPS11 (BioGRID) [PMID 33916271]; RPS12 (BioGRID) [PMID 33916271]; RPS16 (BioGRID) [PMID 33916271, 35271311]; RPS19 (BioGRID) [PMID 33916271]; RPS2 (BioGRID) [PMID 33916271]; RPS20 (BioGRID) [PMID 33916271]; RPS21 (BioGRID) [PMID 33916271]; RPS23 (BioGRID) [PMID 33916271]; RPS27 (BioGRID) [PMID 33916271]; RPS27A (BioGRID) [PMID 28514442, 33916271, 33961781]; RPS28 (BioGRID) [PMID 33916271]; RPS3A (BioGRID) [PMID 33916271]; RPS6 (BioGRID) [PMID 33916271]; RPS8 (BioGRID) [PMID 33916271]; RPS9 (BioGRID) [PMID 33916271]; RPSA (BioGRID) [PMID 33916271]; RRBP1 (BioGRID) [PMID 33916271].
NAA40 interacts with RRP12 (BioGRID) [PMID 33916271]; RRS1 (BioGRID) [PMID 33916271]; RSBN1L (BioGRID) [PMID 33916271]; RSF1 (BioGRID) [PMID 33916271]; RSL1D1 (BioGRID) [PMID 33916271]; RTCB (BioGRID) [PMID 33916271]; RTN1 (BioGRID) [PMID 33916271]; RTN4 (BioGRID) [PMID 33916271]; RUVBL1 (BioGRID) [PMID 33916271]; SAFB (BioGRID) [PMID 33916271]; SAFB2 (BioGRID) [PMID 33916271]; SAP30BP (BioGRID) [PMID 33916271]; SART3 (BioGRID) [PMID 33916271]; SCAF4 (BioGRID) [PMID 33916271]; SCIN (BioGRID) [PMID 33916271]; SCML2 (BioGRID) [PMID 33916271]; SCRIB (BioGRID) [PMID 33916271]; SCYL2 (BioGRID) [PMID 33916271]; SDCBP (BioGRID) [PMID 33916271]; SDE2 (BioGRID) [PMID 33916271]; SEC16A (BioGRID) [PMID 33916271]; SEC23IP (BioGRID) [PMID 33916271]; SEC24B (BioGRID) [PMID 33916271]; SENP6 (BioGRID) [PMID 33916271]; SEPTIN2 (BioGRID) [PMID 33916271].
NAA40 interacts with SEPTIN9 (BioGRID) [PMID 33916271]; SERBP1 (BioGRID) [PMID 33916271]; SETD2 (BioGRID) [PMID 33916271]; SF1 (BioGRID) [PMID 33916271]; SF3A1 (BioGRID) [PMID 33916271]; SF3B1 (BioGRID) [PMID 33916271]; SF3B2 (BioGRID) [PMID 33916271]; SFPQ (BioGRID) [PMID 33916271]; SH3D19 (BioGRID) [PMID 33916271]; SH3GL1 (BioGRID) [PMID 33916271]; SHMT2 (BioGRID) [PMID 33916271]; SHTN1 (BioGRID) [PMID 33916271]; SIN3A (BioGRID) [PMID 33916271]; SIN3B (BioGRID) [PMID 33916271]; SIPA1L2 (BioGRID) [PMID 33916271]; SIRT2 (BioGRID) [PMID 33916271]; SKA3 (BioGRID) [PMID 33916271]; SLC1A5 (BioGRID) [PMID 33916271]; SLC25A3 (BioGRID) [PMID 33916271]; SLC3A2 (BioGRID) [PMID 33916271]; SLFN11 (BioGRID) [PMID 33916271]; SLK (BioGRID) [PMID 33916271]; SMARCA4 (BioGRID) [PMID 33916271]; SMARCA5 (BioGRID) [PMID 33916271]; SMARCE1 (BioGRID) [PMID 33916271].
NAA40 interacts with SMCHD1 (BioGRID) [PMID 33916271]; SMCR8 (BioGRID) [PMID 33916271]; SMG7 (BioGRID) [PMID 33916271]; SNAP29 (BioGRID) [PMID 33916271]; SND1 (BioGRID) [PMID 33916271]; SNRNP200 (BioGRID) [PMID 33916271]; SNRPD3 (BioGRID) [PMID 33916271]; SNW1 (BioGRID) [PMID 33916271]; SNX1 (BioGRID) [PMID 33916271]; SNX29 (BioGRID) [PMID 33916271]; SNX9 (BioGRID) [PMID 33916271]; SOD1 (BioGRID) [PMID 33916271]; SON (BioGRID) [PMID 33916271]; SPAG5 (BioGRID) [PMID 33916271]; SPAG7 (BioGRID) [PMID 33916271]; SPAG9 (BioGRID) [PMID 33916271]; SPART (BioGRID) [PMID 33916271]; SPC24 (BioGRID) [PMID 33916271]; SRCAP (BioGRID) [PMID 33916271]; SRGAP2 (BioGRID) [PMID 33916271]; SRP54 (BioGRID) [PMID 33916271]; SRP68 (BioGRID) [PMID 33916271]; SRSF3 (BioGRID) [PMID 33916271]; SSR4 (BioGRID) [PMID 33916271]; SSRP1 (IntAct/BioGRID) [PMID 28514442, 33961781, 35271311].
NAA40 interacts with STAM (BioGRID) [PMID 33916271]; STAM2 (BioGRID) [PMID 33916271]; STAT1 (BioGRID) [PMID 33916271]; STAT3 (BioGRID) [PMID 33916271]; STAU1 (BioGRID) [PMID 33916271]; STAU2 (BioGRID) [PMID 33916271]; STEEP1 (BioGRID) [PMID 33916271]; STIP1 (BioGRID) [PMID 33916271]; STK4 (BioGRID) [PMID 33916271]; STMN1 (BioGRID) [PMID 33916271]; STRAP (BioGRID) [PMID 33916271]; STRN3 (BioGRID) [PMID 33916271]; STXBP4 (BioGRID) [PMID 33916271]; SUB1 (BioGRID) [PMID 33916271]; SUGP1 (BioGRID) [PMID 33916271]; SUGP2 (BioGRID) [PMID 33916271]; SUGT1 (BioGRID) [PMID 33916271]; SUMO1 (BioGRID) [PMID 33916271]; SUPT16H (IntAct/BioGRID) [PMID 28514442, 33961781]; SURF6 (BioGRID) [PMID 33916271]; SYAP1 (BioGRID) [PMID 33916271]; SYNJ1 (BioGRID) [PMID 33916271]; SYNRG (BioGRID) [PMID 33916271]; TACC1 (BioGRID) [PMID 33916271]; TACC2 (BioGRID) [PMID 33916271].
NAA40 interacts with TAF15 (BioGRID) [PMID 33916271]; TAF6 (BioGRID) [PMID 33916271]; TAGLN2 (BioGRID) [PMID 33916271]; TARDBP (BioGRID) [PMID 33916271]; TASOR (BioGRID) [PMID 33916271]; TBC1D5 (BioGRID) [PMID 33916271]; TBCB (BioGRID) [PMID 33916271]; TCERG1 (BioGRID) [PMID 33916271]; TCOF1 (BioGRID) [PMID 33916271]; TCP1 (BioGRID) [PMID 33916271]; TDRD3 (BioGRID) [PMID 33916271]; TES (BioGRID) [PMID 33916271]; TFCP2 (BioGRID) [PMID 33916271]; TFIP11 (BioGRID) [PMID 33916271]; THOC2 (BioGRID) [PMID 33916271]; TIPRL (BioGRID) [PMID 33916271]; TJP1 (BioGRID) [PMID 33916271]; TKT (BioGRID) [PMID 33916271]; TLN1 (BioGRID) [PMID 33916271]; TMOD1 (BioGRID) [PMID 33961781]; TMOD3 (BioGRID) [PMID 33916271]; TMPO (BioGRID) [PMID 33916271]; TNIK (BioGRID) [PMID 33916271]; TNKS1BP1 (BioGRID) [PMID 33916271]; TNRC6B (BioGRID) [PMID 33916271].
NAA40 interacts with TOP1 (BioGRID) [PMID 33916271]; TOP2A (BioGRID) [PMID 33916271]; TOP2B (BioGRID) [PMID 33916271]; TOR1AIP1 (BioGRID) [PMID 33916271]; TOX4 (BioGRID) [PMID 33916271]; TP53 (BioGRID) [PMID 33916271]; TP53BP1 (BioGRID) [PMID 33916271]; TP53BP2 (BioGRID) [PMID 33916271]; TPI1 (BioGRID) [PMID 33916271]; TPM3 (BioGRID) [PMID 33916271]; TPM4 (BioGRID) [PMID 33916271]; TPP2 (IntAct/BioGRID) [PMID 28514442, 33961781]; TPR (BioGRID) [PMID 33916271]; TPX2 (BioGRID) [PMID 33916271]; TRAP1 (BioGRID) [PMID 33916271]; TRIM25 (BioGRID) [PMID 29117863, 33916271]; TRIM28 (BioGRID) [PMID 33916271]; TRIM9 (BioGRID) [PMID 33916271]; TRIP11 (BioGRID) [PMID 33916271]; TRIR (BioGRID) [PMID 33916271]; TSC1 (BioGRID) [PMID 33916271]; TSNAX (BioGRID) [PMID 33916271]; TTC1 (BioGRID) [PMID 33916271]; TTF2 (BioGRID) [PMID 33916271]; TUBB (BioGRID) [PMID 33916271].
NAA40 interacts with TUBB4B (BioGRID) [PMID 33916271]; TWF1 (BioGRID) [PMID 33916271]; TXN (BioGRID) [PMID 33916271]; TXNDC9 (BioGRID) [PMID 33916271]; U2SURP (BioGRID) [PMID 33916271]; UBA1 (BioGRID) [PMID 33916271]; UBA52 (IntAct/BioGRID) [PMID 28514442, 33961781]; UBAP2 (BioGRID) [PMID 33916271]; UBAP2L (BioGRID) [PMID 33916271]; UBB (BioGRID) [PMID 28514442, 33961781]; UBC (BioGRID) [PMID 28514442, 33961781]; UBE2O (BioGRID) [PMID 33916271]; UBFD1 (BioGRID) [PMID 33916271]; UBTF (BioGRID) [PMID 33916271]; UCHL1 (BioGRID) [PMID 33916271]; UIMC1 (BioGRID) [PMID 33916271]; UNC45A (BioGRID) [PMID 33916271]; UPF1 (BioGRID) [PMID 33916271]; UPF3B (BioGRID) [PMID 33916271]; USP10 (BioGRID) [PMID 33916271]; USP14 (BioGRID) [PMID 33916271]; USP16 (BioGRID) [PMID 33916271]; USP28 (BioGRID) [PMID 33916271]; USP36 (BioGRID) [PMID 33916271]; USP7 (BioGRID) [PMID 33916271].
NAA40 interacts with USP8 (BioGRID) [PMID 33916271]; UTP14A (BioGRID) [PMID 33916271]; UTP4 (BioGRID) [PMID 33916271]; UTRN (BioGRID) [PMID 33916271]; VAPB (BioGRID) [PMID 33916271]; VBP1 (BioGRID) [PMID 33916271]; VCL (BioGRID) [PMID 33916271]; VCP (BioGRID) [PMID 33916271]; VCPIP1 (BioGRID) [PMID 33916271]; VDAC1 (BioGRID) [PMID 33916271]; VDAC2 (BioGRID) [PMID 33916271]; VDAC3 (BioGRID) [PMID 33916271]; VIM (BioGRID) [PMID 33916271]; WAC (BioGRID) [PMID 33916271]; WAPL (BioGRID) [PMID 33916271]; WARS1 (BioGRID) [PMID 33916271]; WASF2 (BioGRID) [PMID 33916271]; WASHC2C (BioGRID) [PMID 33916271]; WDR1 (BioGRID) [PMID 33916271]; WDR11 (BioGRID) [PMID 26344197]; WDR36 (BioGRID) [PMID 33916271]; WDR43 (BioGRID) [PMID 33916271]; WDR44 (BioGRID) [PMID 33916271]; WDR62 (BioGRID) [PMID 33916271]; WDR70 (BioGRID) [PMID 33916271].
NAA40 interacts with WIZ (BioGRID) [PMID 33916271]; WNK1 (BioGRID) [PMID 33916271]; WWOX (BioGRID) [PMID 33916271]; XAB2 (BioGRID) [PMID 33916271]; XIAP (BioGRID) [PMID 33916271]; XPC (IntAct/BioGRID) [PMID 28514442, 33961781]; XPOT (BioGRID) [PMID 26344197]; XRCC5 (BioGRID) [PMID 33916271]; XRCC6 (BioGRID) [PMID 33916271]; XRN1 (BioGRID) [PMID 33916271]; YEATS2 (BioGRID) [PMID 33916271]; YKT6 (BioGRID) [PMID 33916271]; YLPM1 (BioGRID) [PMID 33916271]; YTHDC2 (BioGRID) [PMID 33916271]; YTHDF2 (BioGRID) [PMID 33916271]; YWHAB (BioGRID) [PMID 35271311]; YWHAQ (BioGRID) [PMID 33916271]; YWHAZ (BioGRID) [PMID 33916271]; ZBTB21 (BioGRID) [PMID 33916271]; ZBTB33 (BioGRID) [PMID 33916271]; ZC3H11A (BioGRID) [PMID 33916271]; ZC3H14 (BioGRID) [PMID 33916271]; ZC3H15 (BioGRID) [PMID 33916271]; ZC3H4 (BioGRID) [PMID 33916271]; ZC3HAV1 (BioGRID) [PMID 33916271].
NAA40 interacts with ZCCHC8 (BioGRID) [PMID 33916271]; ZFR (BioGRID) [PMID 33916271]; ZFYVE16 (BioGRID) [PMID 33916271]; ZHX3 (BioGRID) [PMID 33916271]; ZMAT2 (BioGRID) [PMID 33916271]; ZMYM2 (BioGRID) [PMID 33916271]; ZMYND8 (BioGRID) [PMID 33916271]; ZNF131 (BioGRID) [PMID 33916271]; ZNF148 (BioGRID) [PMID 33916271]; ZNF280C (BioGRID) [PMID 33916271]; ZNF281 (BioGRID) [PMID 33916271]; ZNF318 (BioGRID) [PMID 33916271]; ZNF384 (BioGRID) [PMID 33916271]; ZNF512B (BioGRID) [PMID 33916271]; ZNF598 (BioGRID) [PMID 33916271]; ZNF622 (BioGRID) [PMID 33916271]; ZNF638 (BioGRID) [PMID 33916271]; ZNF667 (BioGRID) [PMID 33916271]; ZNF724 (BioGRID) [PMID 33916271]; ZRANB1 (BioGRID) [PMID 35944360]; ZYX (BioGRID) [PMID 33916271].